microRNA set: regulation of transcription regulatory region DNA binding (GO:2000677)
Species: Homo sapiens
Database: miEAA, GO Annotations indirect mature

microRNAs (206):
hsa-miR-361-5p, hsa-miR-4484, hsa-miR-1227-5p, hsa-miR-301a-3p, hsa-miR-335-3p, hsa-miR-6804-5p, hsa-miR-122b-5p, hsa-miR-30e-5p, hsa-miR-767-5p, hsa-miR-6835-5p, hsa-miR-4664-5p, hsa-miR-6737-5p, hsa-miR-6846-5p, hsa-miR-6766-5p, hsa-miR-150-5p, hsa-miR-182-3p, hsa-miR-4795-3p, hsa-miR-4323, hsa-miR-125a-5p, hsa-miR-5010-5p, hsa-miR-520e-3p, hsa-miR-4790-5p, hsa-miR-30d-5p, hsa-miR-4315, hsa-miR-5698,
hsa-miR-4768-3p, hsa-miR-4286, hsa-miR-4775, hsa-miR-6747-5p, hsa-miR-548az-5p, hsa-miR-6879-3p, hsa-miR-4324, hsa-miR-637, hsa-miR-8070, hsa-miR-100-5p, hsa-miR-6764-5p, hsa-miR-6823-5p, hsa-miR-6762-5p, hsa-miR-4539, hsa-miR-296-3p, hsa-miR-92a-3p, hsa-miR-4713-3p, hsa-miR-1185-1-3p, hsa-miR-1277-5p, hsa-miR-654-5p, hsa-miR-30a-5p, hsa-miR-29a-3p, hsa-miR-128-1-5p, hsa-miR-519d-3p, hsa-miR-4797-3p,
hsa-miR-4447, hsa-miR-1200, hsa-miR-6845-5p, hsa-miR-541-3p, hsa-miR-30c-5p, hsa-miR-373-5p, hsa-miR-4264, hsa-miR-1207-5p, hsa-miR-1470, hsa-miR-541-5p, hsa-miR-4692, hsa-miR-4649-5p, hsa-miR-20a-5p, hsa-miR-372-5p, hsa-miR-4525, hsa-miR-374a-3p, hsa-miR-4473, hsa-miR-1915-3p, hsa-miR-4524a-3p, hsa-miR-216b-5p, hsa-miR-4671-3p, hsa-miR-5693, hsa-miR-29c-3p, hsa-miR-579-3p, hsa-miR-4479,
hsa-miR-412-3p, hsa-miR-371b-5p, hsa-miR-194-3p, hsa-miR-3184-3p, hsa-miR-5094, hsa-miR-2277-5p, hsa-miR-5692a, hsa-miR-597-3p, hsa-miR-5696, hsa-miR-130b-3p, hsa-miR-153-5p, hsa-miR-30b-5p, hsa-miR-374b-5p, hsa-miR-4781-3p, hsa-miR-6893-5p, hsa-miR-526b-3p, hsa-miR-6756-5p, hsa-miR-29b-3p, hsa-miR-4501, hsa-let-7c-5p, hsa-miR-452-5p, hsa-miR-410-3p, hsa-miR-6825-5p, hsa-miR-7155-5p, hsa-miR-3667-3p,
hsa-miR-3615, hsa-miR-3175, hsa-miR-6515-5p, hsa-miR-218-2-3p, hsa-miR-6889-5p, hsa-miR-4328, hsa-miR-5690, hsa-miR-656-5p, hsa-miR-6863, hsa-miR-6742-5p, hsa-let-7f-2-3p, hsa-miR-4656, hsa-miR-4723-5p, hsa-miR-6089, hsa-miR-3163, hsa-miR-4667-3p, hsa-miR-892c-3p, hsa-miR-665, hsa-miR-185-3p, hsa-miR-6083, hsa-miR-877-3p, hsa-miR-342-5p, hsa-miR-93-5p, hsa-miR-101-3p, hsa-miR-5585-3p,
hsa-miR-548t-5p, hsa-miR-3606-3p, hsa-miR-485-5p, hsa-miR-4423-5p, hsa-miR-608, hsa-miR-92a-2-5p, hsa-miR-126-5p, hsa-miR-6848-5p, hsa-miR-6812-5p, hsa-miR-544b, hsa-miR-374a-5p, hsa-miR-1185-2-3p, hsa-miR-5010-3p, hsa-miR-6751-5p, hsa-miR-128-2-5p, hsa-miR-6795-5p, hsa-miR-512-5p, hsa-miR-4435, hsa-miR-4469, hsa-miR-6797-5p, hsa-miR-130a-3p, hsa-miR-656-3p, hsa-miR-1250-3p, hsa-miR-371a-5p, hsa-miR-1249-5p,
hsa-miR-590-3p, hsa-miR-6887-5p, hsa-miR-616-5p, hsa-miR-4676-3p, hsa-miR-1203, hsa-miR-6803-5p, hsa-miR-216a-5p, hsa-miR-6819-5p, hsa-miR-6734-3p, hsa-miR-4651, hsa-miR-186-3p, hsa-miR-664b-3p, hsa-miR-5011-5p, hsa-miR-940, hsa-miR-6812-3p, hsa-miR-106b-5p, hsa-miR-3663-3p, hsa-miR-6787-3p, hsa-miR-454-3p, hsa-miR-17-5p, hsa-miR-3666, hsa-miR-3677-5p, hsa-miR-6870-5p, hsa-miR-6868-3p, hsa-miR-500b-3p,
hsa-miR-2113, hsa-miR-6729-5p, hsa-miR-6886-5p, hsa-miR-4472, hsa-miR-513a-3p, hsa-miR-6842-5p, hsa-miR-4668-3p, hsa-miR-6752-5p, hsa-miR-4796-5p, hsa-miR-1208, hsa-miR-513c-3p, hsa-miR-301b-3p, hsa-miR-222-3p, hsa-miR-589-3p, hsa-miR-7111-5p, hsa-miR-629-5p, hsa-miR-7110-5p, hsa-miR-4329, hsa-miR-4295, hsa-miR-139-3p, hsa-miR-4742-3p, hsa-miR-152-5p, hsa-miR-20b-5p, hsa-miR-4514, hsa-miR-190a-3p,
hsa-miR-106a-5p, hsa-miR-6808-5p, hsa-miR-4763-3p, hsa-miR-144-3p, hsa-miR-4443, hsa-miR-329-5p
